Organism: Mus musculus
Source: Enrichr library ESCAPE
Set type: gene sets from embryonic stem cell studies: binding targets, perturbation responses, interactions and screen hits
Resource: http://www.maayanlab.net/ESCAPE/

Genes (2353):
Qrfprl, Zfp791, Klk1b21, Tmem44, Zfp735, Hoxa11, Miga1, Clgn, Clcn2, Or7c70, Endog, Ctnnd1, Acin1, Gpr84, Ermard, Or8b8, Sfmbt2, Nkx2-1, Itgbl1, Tnpo1, Itga6, Kmt2a, Dyrk3, Irx3, Stag3,
Cyp4f37, Rngtt, Snx3, Tia1, Brme1, Gpat2, Ptges2, Pdlim2, Or2i1, Or6f2, Tmc1, Kctd1, Cfap77, Yy1, Ttc9b, Arhgef11, Esam, Plod2, Phtf1, BC026782, Wdr70, Rrs1, Sdc3, Aip, Sytl3,
OTTMUSG00000011097, Arhgap27, Zfp780b, Vmn2r120, Kbtbd13, Nap1l5, Bambi, Spef2, Aldoart2, Cenpf, Crot, Man2b2, Uncx, Nab2, Tmem38b, Golga7, Or14j10, Tagap, Gm7609, Alox5ap, Cdh4, Anxa10, Or4a72, Sppl2c, Ncapg,
Exosc8, Serpinb6a, Mfap2, Sccpdh, Armh4, Ankrd9, Wdr36, Vmn2r12, Rtl1, Raver2, Cenpe, Smc3, Vmn1r76, Slc35g1, Efcab14, Fbxo46, Tfap2a, Elmod1, EG545391, Krt86, Ly6k, Mtarc1, Slc16a8, Fndc9, Prss54,
Iho1, Ppp1r26, Aanat, Tcp11, Zyg11b, Foxa2, Zfp36l1, Dux, Cyp2c40, Mtr, Cyp2j5, Tpd52, 5330431N19RIK, Blcap, Pla2r1, Afap1l2, Snrpd2, 4921524J17Rik, B4galt4, Fbxo33, Itsn2, Zmiz1, Larp1b, Il9r, Shisa2,
Acbd6, Ces1b, Ncapg2, Aggf1, Ltb, SFRS10, Abca9, Crtc1, Adrb3, Atg101, Agpat4, Psme1, Sec24b, Csrp2, Snx31, Slco2b1, OTTMUSG00000014722, Or11g2, Fbln1, Shc3, Zdhhc11, Zfa-ps, Clec2d, Rab44, OTTMUSG00000010681,
Aldh3a2, Zbtb41, Foxn2, Surf6, Gpr20, Zbtb24, Rpl38, Rnf130, Boc, St3gal4, Sst, Zfp541, Dock9, Tceanc2, Cpne5, Frmd5, Hps3, Or7c74, Tmprss13, Sppl2a, Ppp2r1a, BC061194, Lrif1, C79407, Rab2b,
Ncf1, Lyz3, Six2, Mien1, Gm1527, Micu2, Mafk, Crkl, Dnajc9, Capns1, Hoxc5, Or5p73, Speer4cos, Noc4l, Elfn2, Adra1d, Txnl1, Vps13b, Adam25, Gfra2, Ms4a13, Pim1, Usp14, Grhpr, Hoxc9,
Clk3, Zfp758, Ano1, Mthfd2l, Slc35d3, Mybpc3, Fdxacb1, Capn9, Rhov, Npr3, Apba1, Spock2, Tas2r139, BC026374, Palld, Cox20, Taar9, Sh3gl1, Grb10, Pdp2, Cyp3a41a, Kyat3, Glt1d1, Syt9, H2al2a,
Camk1g, Or1j15, Msx2, Psrc1, Clec4a4, Kap, Terc, Ezr, G3bp1, Heatr6, Lrrc27, Numbl, S100a14, Chrna10, Col5a3, Glb1, Trmt6, Gucy2f, Rps19bp1, Nom1, Slc35f6, Zfp947, Pla2g5, Kcnk2, Atp6v0d1,
Cmtm6, Slc47a1, Tmem45a2, Zfp27, Slc66a3, Dhcr24, Thsd4, Mov10l1, Letm2, Spmip3, Hook2, Ptk2, Cog2, Fbxo30, Ncf4, Atg16l2, Ifitm3, Spdef, Acsbg3, Or2g25, Bex6, Pdc, Osr1, Mtcl1, Slc7a3,
Pacsin1, Samtor, Spin2c, Or6d12, OTTMUSG00000017864, Gsdmc, Abhd2, Fam241a, Vmn2r82, Ccnd3, Fsd1l, Taf1c, Ecrg4, Fundc1, Epm2aip1, Csta1, Inf2, Vmn1r42, Lrrc34, Htt, Comt, Ssr2, Snx29, Ucma, Tgif1,
Arhgap17, Vps8, Ttf1, Kirrel3, Nanog, Herpud1, Abcb4, Zfp516, Zfp612, Tmem135, C1s1, Calcoco1, Vstm5, Ces3b, Fcgr3, Slc39a10, Eif4b, Or6d13, Ppp2r5c, Or6c5, Insl3, Twf2, Grk6, Celsr2, Kif26b,
Rab33b, Slc4a3, Nlrp4a, BC003266, Klrb1b, Ier5l, Tor1b, Smarca2, Prdm4, H2-DMa, Prdm12, Luc7l, 5730410E15RIK, Syce1, Echdc2, Gipr, Gdf7, C1qtnf9, Pax9, Nr2f2, Tomm40, Klrb1c, Zfp677, Rbm6, Sox1,
Dspp, Acad8, Morc3, Slc46a3, Pttg1ip, Fxyd6, Zeb1, Prl7a2, Lmo4, Best2, Tjp2, Get4, Or6c66b, Plekhg6, Galnt1, Ankrd63, Clec2g, 40430, Jag2, Rufy2, Lcn4, Gnai1, Irx2, Chd5, Tex12,
Klhl8, Sncg, Stc1, Laptm4b, C6, Nrxn1, Ccdc57, Cfap57, Mon2, Timp4, Lnpep, Rimbp3, Gys2, Nus1, Rbm38, Gprin3, Ifngr2, F2rl1, Fbxo2, Sugt1, Sirt1, Nosip, Map1lc3b, Dsg2, Hspa8,
Scn3b, Or1j10, Rb1cc1, Osgep, Impact, Or13a18, Tug1, Or9k7, Alkbh8, Klhl25, Srek1, Mrgprb3, Ceacam1, Tas2r130, Kifap3, Cetn3, Cdkl4, Ppp1r8, Azi2, Slc22a16, Bptf, Amz1, Calm1, Cpap, Tmem17,
Vmn1r29, Nr2f6, Tnfrsf21, Clu, Bcl10, Col19a1, Sdcbp, Casq2, Crlf2, Or4c10b, Kcnk6, Dlx6os1, Kcna5, Mocs1, Rhbdd3, Coq2, Akr1d1, Gse1, BC057022, Or52h2, Uqcc2, Stpg2, Procr, Nphp4, Chst10,
Apol7a, Scube1, Ccdc102a, Wasf2, Hoxc8, Chp2, Acot6, Or8b4, Bms1, Or2y17, Zfp286, Ift70a1, Vmn2r13, Pnlip, Zfp24, Rdh16, Spata3, Tnfsf11, Ctbp2, Insyn1, Zdhhc4, Pcdhb14, Abcb8, OTTMUSG00000008910, Il20rb,
Epcip, Pno1, Gli2, Glipr2, Sp140l1, Nudt9, Stat5a, Or10ak14, Frmd4b, Peg13, Tmem54, Barhl2, Ctsh, Hmga2, Ndufb4, Pmm1, Hoxb3, Pcdh7, Psg22, Onecut3, Clvs2, Naip2, Lrrc8d, Ebf3, Susd2,
Snapc3, Ctif, Nr3c1, Nnat, Gtf3c3, Prdx5, Col26a1, H1f2, Nup50, Zfp808, Kat6a, Map7, Aida, Hormad1, Cggbp1, D430041D05Rik, Thop1, Pth2r, Adgrf2, Abo, Ca7, Trim71, Tmod3, Tnfrsf14, Tmem201,
Akna, Tle6, Rgs20, Ankrd33, Snora74a, Ctrb1, Uspl1, Rgcc, Or6c6, BC061237, Rprm, Uchl1, Runx1t1, Synm, Nhsl1, Arhgap22, Pld6, Cript, Pcyox1l, Slc25a46, Rasal1, Tcam1, Mboat1, Fah, Eomes,
6820408C15Rik, Mug7-ps, Zbtb14, AK3L1, Zp2, Adam7, Drd5, Myo5b, Polr1f, Exoc3l4, Slc35b4, Fbxl22, Ccnh, Khdc1a, Fcgbp, Serp1, Kcnq1ot1, Cyb5r3, Trim24, Mdga1, Akap19, 2900026A02Rik, Cdh22, Alk, Gtf2e1,
Spmip8, Faap20, Zranb1, Cdh11, Or8b42, Mvk, Rbm19, Cyp2j7, Pah, Rttn, Tac4, Tnnt2, Plxnc1, Epb41l4a, Hoxc11, Col16a1, Zfp445, Syngr1, Zmat2, Matcap1, Tpsab1, Cdt1, Mill2, Rnf168, Pclo,
Srrm2, H2-M10.6, Dclk3, Adra1a, Tut7, Bicd1, Poc5, Slc9a8, Steap4, Prlr, Slc22a30, Otx1, C1qtnf7, Vmn1r41, Foxl2, Apbb2, Ctsr, Nos1ap, Podxl2, Casp8, Nlrp3, Os9, Slpi, Tdpoz8, Pxylp1,
Kdm4c, Chd4, Acadl, Cimip6, Itprid1, Dlx6, Lama1, Mogat1, Cnppd1, Gsdme, Keap1, Glrp1, Lhx8, Cit, Prx, Plekho2, Ccdc8, Pxk, Scai, B3gnt9, Hand2, Meak7, Garin2, Vmn2r74, Cux2,
Tsn, Jam2, Cytl1, Cyp2t4, Psen2, Rps20, Prkg1, Slc46a2, Wt1, Hmga1, Cacnb3, Prr14, Ier2, C1s2, Ccdc124, Serpinb6c, Egr3, Dnajc11, Oxa1l, Qrfp, Pax3, Pde8a, A730035I17Rik, Ptger1, Ano10,
Asb14, Adam17, Prag1, Acads, Pcbp3, Evx1, Pax7, Ephx2, Rack1, Spaca1, Nedd1, Iqcf3, Neurog1, Fam184a, Micu1, Or1o2, Galnt5, Fitm2, Trpm2, Scgb2b2, Or2n1c, Brms1l, BC018101, Ltbp4, Cd63,
Ndufb7, Nelfa, Cmklr1, Pcmtd1, AU022870, Inpp5a, Ccr1, Idi1, Ssbp4, Ifitm7, Eps8, Cd8a, Ulk1, OTTMUSG00000026290, Sycp1, Nup42, Pou4f2, Timm8a2, Pink1, C8a, Mrpl39, Pknox1, Rtca, Vmn2r96, Rbpj,
Slco1c1, Usp28, Neat1, Kcnab2, Tex35, 1700020L24Rik, Mcm3ap, Ddb2, Wwp1, Epb41, Tbx15, Pip5k1c, Trak1, Pcdhb22, Nudt1, Il22ra1, BC057170, Cyp2c67, Muc6, Vps18, Nenf, Coro1c, Hspe1, Rac3, Ankrd13b,
Rdm1, Atp9a, Cdh15, Lef1, Tmem121, Zfp267, Dut, Or1m1, Tril, C1rb, Ciart, Tfeb, Lbr, Gprc5b, Aloxe3, Scgb2b26, Col4a1, Tmem242, 4930453N24Rik, Habp4, Chst8, Chchd7, Rnd1, Ppp1r3a, Nbr1,
AW146299, Lmx1b, Zranb2, Clpb, Il5, Ndufb11b, Il2ra, Slc45a4, 4932414N04Rik, Pigt, Adgrl2, Foxo3, OTTMUSG00000015829, Lrp2bp, Top1mt, H1f7, Dmrt3, Vmn2r29, Rnf17, Akap10, Cdip1, Dtnb, Rapgef3, Snx6, Glt28d2,
Dnase2a, Gdf1, Chst3, Asxl2, Necab2, Rassf3, Flacc1, Tmem252, Mtmr2, Arnt2, Naprt, Fkbp2, Snx16, Zfp787, Crybb3, Dapp1, Gfap, Ankle1, Gata6, Def8, Thnsl1, Dmp1, Kng2, Sh3rf1, Ccl1,
L2hgdh, Peg12, Notum, Or5p62, Rwdd1, Ppard, Bcl2a1a, Pot1b, Umod, Cpq, Gal3st3, Niban2, Phc2, Rpf2, Klf1, Orai1, Acyp2, Scaf4, Dnajc5, H1f10, Cdsn, Tmem220, Slc35e3, C80913, Irx5,
S100a9, Armc12, Zfp869, Erc2, Dmrta2, Tbl1xr1, Tifab, Bglap3, Kat6b, Gpr27, Mmrn2, Agpat5, Axdnd1, Ebf1, Gfm1, Cenpm, Cep164, Mfsd6l, Tfdp2, Smtn, Zfp184, Mfap1b, Gm4735, Rax, Zbtb39,
Cyp2r1, Or4k41, Orc2, Serpina1c, Opalin, Henmt1, Cdv3, Scnn1g, Zbtb8b, Or8g18, Hbq1a, Fnbp1l, Gm5622, Acr, Tamalin, Psd2, Aldh4a1, Rhbdd2, Timcc, Bach1, Gcm1, Por, Plcxd3, LOC664987, Trim52,
Prokr2, Nat8f4, H2-Q4, Hbp1, Hoga1, Vmo1, Mki67, Auh, Mbp, Mup5, Wnk1, Malt1, Ccn2, BC020535, Zfp532, Sc5d, Ssc5d, Ppid, Pnpla1, Lama5, Slc44a3, Fhl4, Tspan2, Lao1, Itm2c,
Esd, Zfp592, Gm833, Kirrel1, Tspan5, Zc3h14, Ahctf1, Ifi30, Hal, Ldhal6b, Rnf125, Nectin3, Cbx4, Cst3, Cox16, Sap130, Api5, Wnt2b, Wrap53, Pcdhb1, Cxcl17, Trim56, Or5p63, Slc25a31, Cep70,
Gnasas1, Kcnk12, Zfp455, Pros1, Gdpd4, Cdx2, Meioc, Foxg1, Asb6, Fgf5, Or7a40, Tent4a, Zfp60, Cd209d, Or13a17, Chac2, Sh3bp5, Anapc2, Nopchap1, Sox2, Wfdc1, Rsad1, Irak3, Trpc6, Pcdhga12,
40429, Atg5, Dhx36, Fignl1, Atoh1, Klhl12, Sec24c, Rrn3, Slc16a14, Gbx1, Or7g19, Nat8f5, Zfp318, Masp2, Clrn3, Htr1b, OTTMUSG00000010105, Rfxap, Trpc1, Degs1, Raly, Tdrp, Slc7a15, Vps36, Maml3,
Vmn2r117, Nup153, Mical2, Zfyve16, Ntn5, Gucy2g, Hlx, Cd52, Osr2, Slc6a15, Nptx2, Aldh16a1, Uvrag, Cdc37, Pgf, Tra2a, Cd24a, AI316807, Vmn2r7, Slc1a5, Terf2ip, Zbtb7c, Srek1ip1, AI836003, Otp,
Slc37a1, Mos, Slc25a40, Or4k44, Sema5b, Ttc7, Atp5po, Nrbf2, Spo11, C4b, Aplp1, Olfml2b, Aldh9a1, Fmnl1, Ndufb3, Tmem223, Sgpl1, Fyttd1, Nfkbia, Shank2, Irgc, Tub, Myh3, Tram1, Gna12,
Cygb, Cfap126, Tesmin, Arid3a, Mst1r, Zfp553, Pigyl, Irx1, RP23-357I14.1, Six3, Ptgis, Or5ae1, OTTMUSG00000010673, Kcnj1, Cdk6, Smim48, Nr2e1, Pate11, Ext2, Or7c19, Gnaq, Ppp1r3d, Pakap, Ctcfl, Aga,
Fkbp6, Rfc5, Gnpnat1, Lrp2, V1rd18, Mga, Rpp14, Hoxb6, Skap2, Irak2, S1pr3, Tln2, Lrat, Chst5, Tfap2c, Ephx1, Vmn2r95, Rmdn1, Abcb11, Egln1, Ttyh3, Slc44a5, Med4, Itga11, Ocstamp,
Slc7a8, Snx32, Sdccag8, Sema6a, Fndc3b, Clmp, Hoxd11, Aadacl4fm5, Zfp942, Mcm3, Lsm6, Gins4, Ggcx, Ntng2, Ostm1, Mest, Fam221a, Defb22, Parl, Ipo5, Arpp19, Spaca7, Stag1, Myo18a, Large1,
Vmn2r3, Th, Crhr1, Pfn1, Kif17, Lefty1, Pilra, Dnaaf6, Zrsr2-ps1, Nr5a2, Cdkn2c, Vmn1r87, Mzb1, Snhg11, Wnt10a, Fbxo32, Fgd2, Nipsnap2, Nes, Ttc17, Dclre1a, Zbtb18, Bpnt2, Gdf15, Alox15,
Foxf2, Slc25a38, Mul1, Ppp1r9a, Bdh1, Hoxb2, Nt5dc1, AU021034, Bcl9, Satb2, Klf5, Tlk2, Dnm1l, Srgap1, Cgn, Lima1, Syt15, Cyb5a, Vmn1r64, Apol7b, Scoc, Peg10, Gas2l3, Abca6, Elk1,
Gsta4, Pogk, Wnt6, Gbp6, Fahd1, Selenot, Srd5a2, Scn10a, Bzw1, Kcnab3, Kank4, Stmn1, Rasgrf2, Rasl11a, Foxa1, Iqsec1, Vmn1r192, Rusc2, Rc3h1, Pdyn, Tbcel, Cks1brt, Sftpd, Ube3d, 1700029F12Rik,
Stk31, Atcay, Mex3a, Thoc7, Pdcd1, Zfp777, Hoxd4, Hoxb4, Gpr75, Stmn2, Stk38, Plekhg4, Map3k8, Lsr, Gnas, Rap1gap, Cyp2a5, Scly, Zfp503, Zfand4, Gzmn, Scarf2, Etaa1, Lemd2, Fam178b,
Or1j19, Myo1f, Snrpn, Zcwpw1, Nfkbiz, Tef, Zfp629, Pitpnb, Zscan2, Ptf1a, Traf3, Try4, Ptgdr2, Sirt5, Nemp1, Gm5347, Upp1, Nfix, Armh3, Gbp3, Smg1, 9130024F11Rik, Gmppa, Psme4, Aasdhppt,
Wdr20, Fancg, Col1a1, Tamm41, Tmprss12, Kbtbd12, Adgrl1, Dlgap2, Sqle, Slc30a8, Scyl1, Pkn3, Mtf1, Gata3os, Pygl, Vmn1r63, Ceacam2, Bin1, Stx16, Vmn2r1, Adcy4, Mageb16, Slc44a4, Tesk1, Tdpoz4,
Rpn1, Acsbg2, Lsm11, Dnai3, Prox1, Lgals7, Pgls, Npas3, Slc2a7, Msi2, Pkdcc, Ltbp2, Rab6b, Gtf2ird1, C85492, Ncoa3, Plec, Cyp4f15, Shisal2b, Dtwd1, Zfp467, Usf2, Nkx2-9, Slc22a28, Pdrg1,
Xrn2, Psap, Or8g2, Vmn1r53, Lrfn2, 5430402E10Rik, Zfp160, 4933402N03Rik, Or7h8, Epha2, Capn10, Rpl10a, Tle4, Lhx5, Smpdl3a, Mrap2, Sp5, Cep20, Ncs1, Stx4a, Npas1, Serpinf1, Zfp280d, Boll, Iqcf6,
Dclk2, Vmn1r236, Uba5, Sox30, Zic1, 1600014C10Rik, Zfyve27, Atp8b2, Rpap3, Abtb3, Tc2n, Srcin1, Faah, Mthfd1l, Pla2g2d, Gm5134, Rigi, Ddx47, Hmx2, Slc29a1, Vax2os, Desi2, Virma, Samd8, Sult2a4,
Kcnk15, Stra8, Mep1b, Btbd17, Kif2c, Plagl1, Kif5b, Mup10, Rab2a, Stam, Pth2, Plekhf1, Safb2, Snta1, Dlx1, Zfp566, Bsph2, Slc1a4, LOC100048885, Cdk8, Zhx3, Pank4, Eid2, Onecut2, Traf3ip2,
Hrk, Cfp, Slc6a12, Cd320, Abcd2, Tmem243, Ap4s1, Gm5424, Arhgef10l, Trpt1, Gm4850, Cyp4f16, Id2, Gsdma2, Gstt2, BC021785, Dmac1, Dcp2, Trpv4, Tsnax, Trim80, Klhl7, Snf8, Slc35f4, Nup133,
Cdh1, Cebpe, Atf4, Tnrc6b, Dnaaf19, Mitf, Mup3, Lbh, Pde4dip, Kdelr1, Jph3, Zfp617, Dennd10, Gpr158, Cibar2, Vmn2r28, Ythdc1, Ak2, H2-M10.5, Irx4, Stk17b, Adnp, Lcorl, Cyp26c1, Rprl2,
Lrrk2, Klhl24, Mef2a, Pla2g1b, Acnat2, Rab38, Coxfa4l2, Gldc, Itga3, Bpifb9b, Med24, 4933409G03Rik, Rpl7l1, Kcnh1, Xrcc5, Hoxd3, BC048671, Akr1c12, Hoxa2, Mael, Hlf, Mmp19, Adprs, Pp2d1, Nid2,
Taf8, Senp6, Chil4, Or1j11, Kbtbd6, Nxph4, Cmc2, Arrdc2, Taf5l, Tafa5, Phykpl, Zbtb40, Tmem130, Tlnrd1, Scrn2, Malat1, C5ar1, Nol10, Ide, Gucy1b2, Cfap36, Arl14epl, Nkx2-3, Tns3, Sox9,
Ninj1, Ankrd28, Zfp560, Tnfaip3, Gzmc, Klk1, Armc1, Lpp, Lrrc39, H2-Ea, Polr1b, Lyl1, Atf1, Itgb5, Exd1, Stn1, Lingo1, Map10, Tcf15, Tfap4, Mis18a, Trim61, Etfb, Mtdh, Ark2n,
Vmn2r99, Slx4, Tex21, Vmn2r75, Tnfrsf17, Filip1, Map3k4, Pou3f2, Mrpl34, Zfp951, Fgg, Pate14, Gzmd, Commd4, Cbr3, Spata22, 2300002M23Rik, Slc26a8, CML3, Ankrd37, Zmym6, Zscan20, Tpm2, Hexa, Cmc1,
Zfp11, Gsdma, Rps6kb2, Lhfpl2, Washc2, Spats2, Cyth2, Aars2, Cnp, Kmt5b, Zfp810, Vsig8, Gnaz, Or1j12, Vpreb1b, Apoa1, Sult1c2, Frmd4a, Skor1, Pecr, Nefm, Tbr1, Sec22c, Mettl13, Prkar2b,
Dhrs7, Lemd1, Cfhr4, Cep57l1, Tes, Ppip5k1, Nr1d2, Styxl2, Rev3l, Fbxw15, Mbd1, Chst2, Mlh3, Cd244a, Skida1, Or8b50, Atoh7, Zfp369, Tbx20, Fnta, Pgbd5, Ap1g1, Ryk, Tpm1, Sult3a1,
Ing4, Fam13c, Birc6, P4ha1, Vmn2r22, Pfn2, Ndufb6, Prr23a4, Msh2, Mia, Tacstd2, Or8g32, Myzap, Spry2, Arl15, Or6c215, Slc22a13, Neto2, Fuca1, OTTMUSG00000007485, Dhx8, Brdt, Tmed9, Aatk, Agrn,
Fgfbp3, Slc38a1, Vmn2r62, Ccdc28a, Fbxo17, Rpl26, 6030458C11Rik, Mrpl44, Cenpw, Rplp0, C1ql4, Tbx18, Cyp2d12, Usp13, Zfp708, Dnah9, Fgf16, Dnah8, Alg8, Guca2a, Vsx2, Nrn1, Bahcc1, Cerk, Bdkrb1,
Senp7, Snx9, Sulf2, RAB1, Mrpl40, Aire, Kif26a, Nat8f2, Khdc4, H2-M10.3, OTTMUSG00000016543, Tiam1, Tdrd12, Clasp2, Nod1, Glrx3, Hunk, Rflna, Eif2b4, Htr5a, Klhdc9, Eif5a2, Fscn2, Arap1, Slc48a1,
Eif4a3l1, Slc33a1, Nxph3, Or1j1, Hoxb7, Specc1l, Hcn2, AF366264, Fbxw26, Trh, Nsmce1, Dpep3, Or10al7, Or2n1d, Barx1, Gpa33, Lypd11, Plppr1, Cox6c, Lhx2, Kcnk18, Nmnat2, Cfap96, Svil, Rcbtb1,
Zc2hc1a, Klhl31, Tmpo, Atp5mc2, Yipf5, Naa30, Stc2, Syn3, Fabp6, Sh3pxd2b, Oxtr, Far1, Manbal, Retreg1, Dmd, Zfp738, Lep, Wee1, Mycl, Ebf2, Dlx1as, BC014805, Saraf, Vangl1, Tmem161b,
Fez1, Lzts1, Enpp7, Tex19.1, Cct6b, Plcb2, Parp11, Sap25, Nabp2, Ebna1bp2, Lhfpl7, Dmrtc2, Klra5, Ascl2, Bbs4, Serhl, Slc46a1, Tbcb, Tulp1, Zscan5b, Necab1, Prr3, Hivep2, Ercc4, Ell2, Bfsp2,
Cldn34c1, Or10ag53, Lair1, Polr3k, Fermt2, Runx3, Cep295, Gapt, Galnt10, Rdh13, Cwc22, Mindy3, BC016423, Pced1a, Nlrp9c, Armc9, Rtraf, Capn11, Pitx2, Meis2, Haus4, Misp, Nuak2, Gck, Rbm17,
Pfn4, Ndufaf4, V1RD2, Snhg7, Zyx, Il7, Tssk6, Cyp4x1, Gm5447, Myo3b, Fshb, Hoxa9, Cbr4, Fuz, 2610524H06Rik, Nhlrc1, Hadha, Elob, BC031441, Cdh23, Tmem64, Hoxd13, Or14c40, Cmtm3, Figla,
Cpe, Atp1b3, Cox4i2, Taf7l, Mars2, Adamtsl5, Tmem108, Arhgef38, Ugt2b34, Ky, Cbln4, Gpr176, Spock1, Peli3, Vmn2r83, Otx2, Try10, Or8g23, Bmi1, Mcc, Tmx3, Zfp518a, Ccl26, Gpm6a, Nsfl1c,
Slc22a2, Dpep1, Peg3, Klhl28, Tubb3, Zfp729a, Prdm14, Dennd6b, Cyth3, Mmp2, Ucn3, Tlr2, Aoc1l2, Plin3, Get1, Or4b1d, Or3a1b, Enah, Mrps28, Grxcr2, Zswim2, Arnt, Trim55, Zmym2, Mier3,
Rnaseh2a, Cyp2b19, Slfn1, Mmp1b, Lmod2, Vmn2r89, Zcchc3, Fam25a, Atp6v1c1, Rpp25, Tbx1, Ring1, Cd47, Cds2, 3110001I22RIK, Obi1, Pard6b, Gucy1a2, Col14a1, Tdpoz3, Apbb1ip, Polrmt, Spsb4, Pax2, Scaf11,
Irf2bp1, Cald1, Kctd13, Rbm34, Hif1an, Ddx11, Snx20, Pla2g4c, Fbp2, Nfkb1, H19, Tmem81, Cdh3, Cma2, Tbx3, TPT1P, Tcp11l1, Crocc, Sp8, Clca4c-ps, Gpr135, Cep295nl, Eps8l3, Lrrc59, Mrps2,
A830018L16Rik, Hoxb13, Cst5, Prrc2b, Eya1, Amer3, Fbxl21, Tenm4, Or5p66, Slc26a11, Fen1, Rab31, Crisp4, Dusp1, Padi3, Igf2r, Mtg1, Dbil5, Fcgr1, Pde7a, Tial1, Arl4c, Rbpjl, Mcoln2, Pde2a,
Elovl6, Clec3b, Zdhhc14, Etd, Rapgef1, Uba2, Mkrn3, Chpf, Zfp655, Kdm3b, Fcho1, Zfp668, Cyp3a57, Acvr1c, Adrm1, Lrrc8b, Brd7, Cetn1, Zfp667, Ska1, Irx6, Dkk3, Kctd15, Hepacam2, Defa21,
Polr2j, Rps8, Adamts7, Speer5-ps1, Slc16a11, Sec16b, Pltp, Lrrc28, Rfng, Zfp790, Zfhx3, Sox21, Scd4, Bcl3, Glp1r, Tmem50b, Ppp1r1b, Slc19a1, Prl2c5, Paqr9, Zup1, Crebl2, Mkrn1, Shcbp1l, Asb16,
Ccdc66, Sp3, Clec12a, Or4f53, Sall3, Or2n1e, Brf2, Cyp4a29, Kif23, Zfp872, Dsg3, Hs6st1, Irs1, Ces5a, Pou2f2, Loxl1, Vmn1r40, Atp13a4, Plxnb1, Klrb1, Gsto2, Dennd2b, Actr10, Zfp937, Lilra5,
Slc35f1, F5, Arhgef37, Amfr, Klhl20, Or6c74, Sec63, AK129341, Mtnr1a, Phldb3, Usp49, Fbxw24, Acsbg1, Rtp3, Slc25a44, Wsb2, Zfp398, Smug1, Gbp4, Man1a2, Slc15a1, Nos3, Mapk1, Dgki, Myog,
Rbfox2, Tom1l1, Dynlrb2, Cog3, Pnliprp2, Pramel17, Lonrf2, Secisbp2l, Pum3, Ppcdc, Fam167a, Rcan1, Cpxm1, Vwa1, Or13a20, Gm9294, Tanc2, Spag17, Tmem270, Rpe, Meg3, Or5au1, Asic2, Ccne2, Zfp287,
Rasgrf1, Msto1, Ralbp1, Hmx1, Csrnp3, Ccdc110, Ctsg, Zfp663, Slc38a10, Myef2, Mras, Ncaph, Tex2, Mfn2, Stk35, Rps27a, Ccr10, Comtd1, Syt11, Or5p81, Hpf1, Snx18, Bcl6, Slc22a12, Eif4g3,
Snn, Gbp11, Bmp6, Prss50, Disp3, Lmo2, Nemf, Noazfp, Fip1l1, Scamp2, Ptprs, Cyp2b10, Tmem232, Kazald1, Mei4, Abca3, Ugt1a5, Tnfrsf18, Slurp2, Hoxb8, Rnf220, Arhgef19, Slamf6, Acbd4, Plet1,
Helz, Hdac2, D1Pas1, Traf4, Myod1, Cln6, Mrps10, Mecom, Osbpl1a, Ppm1b, Abca14, Coa5, Jsrp1, Ap4e1, Atp6v1g3, Tmem253, Rtkn2, Vps4a, Rnf216, Rasd2, Hmgcs2, Cyp20a1, Or8g24, Trpc4ap, Gstp1,
Arl6ip1, Col18a1, Prelid2, Bcan, Bcor, Dnmt3b, Pax6, Eml6, Tas2r140, Mrs2, Evx2, Stard5, Acad9, Cbln3, Brd3, Dlx5, Ly6e, Scg3, Fpgs, Mrgpre, Acod1, 40436, Terf1, AW555464, Gm5114,
Tnrc18, Schip1, Slc22a29, Slc12a8, Msh6, BC048943, Coq7, Arhgef3, Galr3, Atp6v1f, Or8k37, 1810014B01Rik, Tmbim6, Rtl6, Fndc10, Vmn1r84, AW549877, Stpg1, Egln3, Depdc1a, Mtmr7, Pxmp4, Uvssa, Ccdc158, Cirbp,
Camkmt, Vmn1r90, Nkx2-2, Hoxa5, Or6b2b, Wnt8b, Tacr2, Tnfrsf23, Kif16b, Jph4, Lhx4, Saysd1, Birc3, Zswim4, AI747448, Oit3, Nsun7, Gna11, Nuf2, BB287469, Npc1l1, Fkbp4, Myl9, Scamp5, Usp38,
Igf2, Cbx8, Sycp2, Chrna4, Prex2, Znfx1, Gtsf1l, Pdx1, Actg1, Scgb3a1, Gtf3c5, Lyrm2, Nfam1, Gask1b, Mex3d, Pisd-ps2, Ghitm, Trim44, Pitx1, Supt3, Srrm3, Gdi2, Cenpa, Pold2, Tmco4,
Acrv1, Fev, Rbfa, Lrrc8a, Ubiad1, Map4k4, Lif, Vcl, Prdm6, Stac2, Bcl11a, Psmd6, Got2, Map3k1, Chd9, Atxn1, Mt1, Or5p78, Abcb1b, Rpl39l, Abat, Zscan25, Vmn1r200, Kcnq4, Dact1,
Fbxo7, Prpf38b, Zfp12, Pnpla5, Nr4a2, Pts, Trim3, Rilp, Disp2, Kank1, Spop, Igf1r, Stoml1, Rmi1, Trim60, Naip7, B4galnt1, Atf7ip, Aftph, Cbx7, Klk1b27, Pgm1, Zic2, Skint4, Wdr75,
Ubb, Jph2, Rpp21, Bcas2, Bahd1, Irs3, Six3os1, Vmn2r90, Prss48, Mtus2, Oog1, Rfx7, Mup1, Kcnk9, Rprl3, Acot4, Slc6a19, Ankrd10, Or2ak6, BGLAP1, Grip1, Tcea3, Phlda3, Cilk1, Wdr26,
Abtb2, Slc3a2, Pomt2, Tdrd7, Slc28a1, Clpsl2, Asf1b, Apc, Psg18, Rapgef4, Lmo1, Tube1, Gm5409, Dtnbp1, Slc25a25, Ddx21, Carmil3, Klhl9, 1700067P10Rik, Ankrd6, Eif1, Alkbh1, Or2t48, Nfatc4, Ednrb,
Dhrs2, Abcb9, Patz1, Immp2l, Map3k9, Atp23, Als2, Dhrs13, Cyp2d10, Cpn2, Dazl, Ahi1, Cry1, Sync, Airn, Cyp2a4, Lig1, Nlrp9b, Mfn1, Kcnj9, Gnat1, Foxf1, Kcnmb4, Tbc1d7, Fbxl4,
Or4k15c, Il1b, Cops7a, Enc1, Il36b, Slc10a6, Odc1, H2-T24, Sh3glb1, Ebf4, Zfp607b, Trap1a, Selenok, Ccny, Polr3gl, Amz2, Spin1, Vmn2r108, Actr2, Slc17a9, Cep135, Atp6v1d, Tdrkh, Tcea2, Hrc,
Pgk1, Arhgap18

Set: CHiP SETDB1-19884257
Study: PMID:19884257
